GO term: catalase complex
Species: Bos taurus
Database: Gene Ontology annotations
Description: A protein-containing complex that is capable of catalase activity.
Identifier: GO:0062151
Parent terms: is a oxidoreductase complex
Aspect: cellular component
Evidence codes: IPI physical interaction

Genes annotated directly (1):
- CAT (catalase): part of, IPI PMID:21904028
